# WICH complex

Organism: Macaca mulatta
Source: Gene Ontology annotations
Aspect: cellular component
Evidence codes: IBA biological aspect of ancestor; IEA electronic annotation

An ISWI complex that contains an ATPase subunit of the ISWI family (specifically SNF2H in mammals, which contain two ISWI homologs) and WSTF (Williams Syndrome Transcription Factor). WICH plays roles in regulation of RNAP I and III transcription and in DNA replication and repair.

Genes annotated directly (2):
- BAZ1B (bromodomain adjacent to zinc finger domain 1B): part of, IEA; IBA
- SMARCA5 (SWI/SNF related, matrix associated, actin dependent regulator of chromatin, subfamily a, member 5): part of, IEA

Identifier: GO:0090535
Parent terms: is a ISWI-type complex
